smooth muscle contractile fiber
Mus musculus, Gene Ontology annotations

The contractile fiber of smooth muscle cells.

Identifier: GO:0030485
Parent terms: is a contractile muscle fiber
Aspect: cellular component
Evidence codes: IDA direct assay

Genes annotated directly (5):
- Npnt (nephronectin): located in, IDA PMID:21335239
- Acta2 (actin alpha 2, smooth muscle, aorta): located in, IDA (part of heart) PMID:18332105; IDA (part of smooth muscle tissue) PMID:18332105
- Ido1 (indoleamine 2,3-dioxygenase 1): located in, IDA (part of prostate gland) PMID:19741271
- Pecam1 (platelet/endothelial cell adhesion molecule 1): located in, IDA (part of heart) PMID:18332105; IDA (part of smooth muscle tissue) PMID:18332105
- Myh11 (myosin, heavy polypeptide 11, smooth muscle): located in, IDA (part of smooth muscle cell; part of detrusor muscle of bladder) PMID:11715025
